Organism: Bos taurus
Source: Gene Ontology annotations
Aspect: biological process
Evidence codes: IBA biological aspect of ancestor; IEA electronic annotation; IMP mutant phenotype; ISS sequence or structural similarity

Genes annotated directly (12):
- F2R (coagulation factor II thrombin receptor): involved in, ISS; IEA
- FGF10 (fibroblast growth factor 10): involved in, IBA; IEA
- GH1 (growth hormone 1): involved in, IMP (has input EIF4E; happens during lactation; has input MKNK1; happens during lactation; has input RPS6KB1) PMID:23462168
- FGF2 (fibroblast growth factor 2): involved in, IEA; IBA
- SOD1 (superoxide dismutase 1): acts upstream of or within, ISS
- CARTPT (CART prepropeptide): acts upstream of, ISS | involved in, IEA
- PECAM1 (platelet and endothelial cell adhesion molecule 1): involved in, IMP (part of cellular response to mechanical stimulus; occurs in endothelial cell of umbilical vein) PMID:15985432; IEA
- ADRB2 (adrenoceptor beta 2): involved in, ISS; IEA
- LAMTOR1 (late endosomal/lysosomal adaptor, MAPK and MTOR activator 1): involved in, IEA; ISS; IBA
- BCAR3 (BCAR3 adaptor protein, NSP family member): involved in, IEA; ISS; IBA
- GPR37L1 (G protein-coupled receptor 37 like 1): involved in, IBA; IEA
- EGFR (epidermal growth factor receptor): involved in, IBA; IEA

Genes annotated directly: involved in, IEA (56):
TGFB1, GPR37, ERP29, GSDME, EPGN, WWC1, GPER1, MOS, GDF15, PLCG2, HGF, LYN, KDR, A0AAA9SKG6, MAP4K1, RAF1, WNT4, IL1RAP, AVPR1B, FZD7, INAVA, FLT1, FGFR3, EPHA8, IL6,
MAP2K7, ADRA1B, RYK, DRD4, GRM1, ADRA2B, RASGRF1, GFRAL, THPO, CAV2, TNFSF11, LAPTM5, EIF2AK2, HRAS, WNT5A, SLCO3A1, LRRK2, IQGAP1, ADRA2A, ALOX12B, CD74, ERBB2, EDN1, FCRL3, ZNF622,
TAOK2, KIT, MAP3K7, NKD1, CD40, GADD45G

Genes annotated directly: involved in, IBA (19):
AVPI1 FGF17 FGF23 FGF1 FGF18 FGF16 FGF4 IGF1R FGFR1 FGF22 FGF6 FGF19 IGF2 TEK FGF5 FGF3 FGF7 FGF20 FGF8

Genes annotated directly: involved in, IEA; ISS (4):
ADRA1A, IGF1, LEP, TLR9

Genes annotated directly: involved in, ISS (8):
ADRB3, CHRNA7, GHRL, IGFBP6, LPAR1, MYDGF, PDGFA, PPIA

Shown not to apply (1):
- PHB2 (prohibitin 2): involved in, ISS

Further genes annotated to more specific terms (119):
MAPK8IP1 FZD10 MBIP DUSP15 PRKCA FGFR4 ARL6IP5 FGG NPS ALKAL2 RELL1 TPD52L1 HIPK2 GCG TLR3 RAP1A MAP3K12 TIRAP P2RY6 TREM2 TNFRSF19 ZC3H12A TNIK HTR2B ARRB1
CSF1R HAND2 IL26 DKK1 PDGFRB RAPGEF2 CHI3L1 F2RL1 DSTYK ERN1 SEMA7A RAMP3 GCNT2 EDAR MC5R MAP4K2 CXCL17 PDE8A ALOX15 GPR55 CIB1 GADD45B WNT16 BMP4 PDE8B
UNC5CL PTPN11 OPRM1 RIPK1 NPSR1 DNAJC27 A0A3Q1LI24 GLIPR2 ADCYAP1 ARRB2 PTPN22 CRKL TGFB2 NOTCH1 PYCARD DSC2 MAP3K4 CCL3 IL1B WNT7A ANGPT1 PRXL2C FGF21 GPR183 DVL2
NTRK1 TNFRSF11A RELL2 BIRC7 ARHGAP8 MAPK3 DAB2IP OR2AT2B SH3RF1 NOTCH2 EDA2R ERN2 SRC RNF13 TAOK3 GDF6 AXIN1 TRAF6 MAP3K11 MAP3K10 PTPRC TAOK1 HTR2A NDRG4 RASSF2
CD44 SERPINF2 EPHA4 CD36 PTK2B A0AAA9TJD5 GAREM1 MT3 GADD45A NODAL TRAF4 FSHR KLHDC10 SPRY2 CARD9 SH3RF3 APOE PRKD2 AGER

GO term: positive regulation of MAPK cascade
Any process that activates or increases the frequency, rate or extent of signal transduction mediated by the MAPK cascade.
Identifier: GO:0043410
Synonyms: positive regulation of MAP kinase cascade; positive regulation of MAP kinase kinase kinase cascade; positive regulation of MAPKKK cascade; positive regulation of mitogen activated protein kinase kinase kinase cascade; positive regulation of mitogen-activated protein kinase cascade; positive regulation of mitogen-activated protein kinase kinase kinase cascade
Parent terms: is a regulation of MAPK cascade; is a positive regulation of intracellular signal transduction
Regulates: positively regulates MAPK cascade
Child terms with annotated genes: positive regulation of stress-activated MAPK cascade (9); positive regulation of MAP kinase activity (1); positive regulation of JNK cascade (52); positive regulation of ERK1 and ERK2 cascade (92); positive regulation of ERK5 cascade (1); positive regulation of p38MAPK cascade (14)
